Disease: Landau-Kleffner syndrome
Species: Rattus norvegicus
Database: Rat Genome Database disease ontology annotations
Description: A childhood electroclinical syndrome that is characterized by the loss of language comprehension (auditory verbal agnosia) and verbal expression (aphasia) in association with severely abnormal electroencephalographic (EEG) findings during sleep and clinical seizures in most patients.
Identifier: DOID:2538
Synonyms: acquired aphasia with convulsive disorder; Acquired Aphasia with Epilepsy; Acquired Childhoood Aphasia with Convulsive Disorder; Acquired Epileptic Aphasia; Acquired Epileptic Aphasias; Acquired Epileptiform Aphasia
Parent terms: is a childhood electroclinical syndrome
Evidence codes: ISO sequence orthology

Genes annotated directly (2):
- Grin2b (glutamate ionotropic receptor NMDA type subunit 2B): ISO from ClinVar PMID:25741868
- Grin2a (glutamate ionotropic receptor NMDA type subunit 2A): ISO from ClinVar PMID:16199547; ISO from CTD PMID:23933820
